Organism: Homo sapiens
Source: ChEA3 tissue library, ovary
Content: genes co-expressed with the factor in samples of this tissue

Co-expressed genes (300):
SH2B1, ZMYND15, TAC4, TMC6, SLITRK2, LMNTD2, SPHAR, RP11-735A19.2, FBRSL1, CPAMD8, H3P4, ACHE, CTD-2533K21.3, RP11-99E15.3, MTND3P4, ZBED8, SKA1, SOX14, PGAM5P1, NXT1P1, NKX2-2, SLC9A3P1, PPP1R13L, ALG1L3P, LASP1NB,
RFPL2, RP11-206P5.2, NONOP2, MOS, ZNF317P1, ANO9, SYTL1, PRAMEF12, PCMTD1P2, PEX16, H2AC15, PYCARD, C10orf71, DGKA, POM121L1P, DNM1P47, DMRTC2, BMF, TPI1P1, NR2E1, AC096582.9, PCMTD1P1, CTC-281F24.3, FOXN3P1, FAM185A,
CEBPB, RP11-560G2.2, KRTAP5-9, PIF1, AL138479.3, ADRB3, RRP7BP, CTD-2410N18.5, THAP12P9, RP11-278L15.6, KDM2A, RAMP3, HOXD12, SAA3P, SLC22A8, MRPL53, CDH8, CLIP1, SEPTIN4, VEGFA, RP1-283E3.4, LRFN5, KASH5, DTX2P1, GBP5,
LIN28AP1, FCAR, DCP1B, AURKB, ZNF675, ODR4, JUND, H4C12, NCKAP1L, RGL4, SBNO2, RP11-401E5.2, GGTLC2, TNFRSF1B, GRAPL, CUX2, BTF3P10, NPBWR1, RP11-872D17.8, OXCT2P1, EPN2, RP11-342M1.7, DHFR2, ACP5, SAPCD2P3,
ZFYVE21, TIMM29, MAPK10, ABC13-47488600E17.1, TGM7, ABC7-42404400C24.1, RP11-540D14.8, CD72, TMCO4, SLC49A3, TBC1D4, RRP9, RP11-30B1.1, AC241585.1, FOXN3, AMPD3, INPP5D, IQSEC1, RP5-875H3.2, TPPP, KATNIP, CICP19, PSMG3, UNC5A, NCAPD3,
CLK2, GNB5, RPL36P2, LEMD2, RPLP0P2, SPATA2P1, JOSD2, AMIGO3, RP11-753B7.2, RP11-1023L17.2, AC098831.4, TNK2, DNHD1, AC127070.1, AKAP6, TMEM127, NPIPB4, FAM180B, PLCH2, PKD1P5, UTP3, KB-1592A4.16, IGHMBP2, SPHK1, SLC16A13,
WDR97, ARVCF, MGAT4C, ZC3H12D, MOCS3, TMEM266, SF1, ITGAL, RP11-603B24.2, RWDD2A, AC013474.4, BSCL2, CARD11, MC2R, SPG7, PDLIM2, CATSPER4, C1QTNF5, DOCK6, F8A2, TSNARE1, RBM47, AP1M1, CYP2T3P, PAICSP5,
ALS2CL, DPYSL5, ENGASE, FBXO46, PSTPIP1, WDR4, STAG3L2, ABO, CCDC12, DNM1P46, RP1-4G17.5, DNAL1, GNAZ, AGAP3, UGT1A7, RAB24, AMD1P4, CD52, NFATC4, DACT3, RAD9A, ZNF366, SMG1P7, UBOX5, PIGL,
NLRC5, VAX1, CDK5, KSR2, RP1-37E16.12, TOX3, AP2A1, SYT6, PHLDB1, GAPDHP76, DNAJC5, PEX14, HINT3, GGTLC1, SMC1A, PARP3, PGGHG, NELFE, C20orf204, METTL13, RP3-342P20.2, IGSF9, NMRK1, RP11-481A20.8, ZNRF3,
ATP2A3, HSPB1, SALL4P5, MRPL57, RREB1, CASP16P, EIF3K, CTB-1I21.2, RP11-235E17.2, PLEKHG4B, LIMD1, MTMR12, ITPR3, RP11-794P6.2, GPR173, MARCHF3, SPRN, RP11-347C12.3, RALGDS, ATG2A, RP11-546B8.6, AC027682.1, ZNF793, NPAP1P6, CACNG8,
SPATS2, LFNG, RP11-270M14.1, KRT8P34, CYCSP45, SYS1-DBNDD2, PRAM1, WDR81, MIGA1, CDK11A, ANAPC2, ANGEL1, TYMP, ZNF335, BCAM, GPAA1P2, NPHP3-ACAD11, SH3GL1P3, CNKSR1, UBA7, FGFR3, SIGLEC1, CTD-2574D22.6, RCSD1, SH3TC1,
DMPK, HEMK1, ADCY10P1, SEPTIN3, TIMD4, PVRIG2P, TEX22, FOXO3B, TNFSF12, APOA4, ACTR1B, EPHA1, PLPP2, RP11-162P23.2, PLA2G7, JAG2, RP3-393P12.1, RP11-274B21.1, SLC22A20P, LST1, SCX, GIMAP1, ARL4AP1, SART1, SEC11A

Transcription factor: MSANTD1 (Myb/SANT DNA binding domain containing 1)
